# learning

Organism: Danio rerio
Source: ZFIN single-gene phenotypes, by affected structure or process
Aspect: biological process

Any process in an organism in which a relatively long-lasting adaptive behavioral change occurs as the result of experience.

Genes whose perturbation gives this phenotype (2):
- lpar3 (lysophosphatidic acid receptor 3): (latency) lpar3<cy52/cy52> ZDB-PUB-200426-2
- per1b (period circadian clock 1b): (process quality) per1b<sus001Tg/sus001Tg> ZDB-PUB-150213-3; (decreased process quality) per1b<sus001Tg/sus001Tg> ZDB-PUB-150213-3

Further genes annotated to more specific terms (64):
slc32a1, satb1b, oidia, shisa9a, cnnm2b, syngap1b, elfn1a, hcn1, fgt, satb1a, snap91a, gigyf2, gramd1ba, zdhhc17, syngap1a, chrm4b, tcf4, bcl11bb, ep300b, cacnb2a, tle3a, gria1b, sbno1, man2a2, ireb2,
cdh16, csmd1a, adgrl3.1, rgs6, gpm6aa, mmp16a, clcn3, grin2ab, uinh, cacna1c, akt3b, elfn1b, kcna1a, ntm, mad1l1, ep300a, gria1a, tle3b, akt3a, pappaa, divat, shisa9b, grhd, chst12b.1, ap2s1,
mmp16b, ache, pcxa, tsnare1, gpm6ab, cnnm2a, astn1, rof, cacna2d3, bcl11ba, grin2aa, cacnb2b, chst12a, chrm4a

Identifier: GO:0007612
Parent terms: is a learning or memory
Child terms with annotated genes: associative learning (1); nonassociative learning (63)
